titin Z domain binding
Bos taurus, Gene Ontology annotations

Binding to a titin Z protein domain, which recognizes and binds to the C-terminal calmodulin-like domain of alpha-actinin-2 (Act-EF34), adopts a helical structure, and binds in a groove formed by the two planes between the helix pairs of Act-EF34.

Identifier: GO:0070080
Synonyms: Z repeat domain binding
Parent terms: is a protein domain specific binding
Aspect: molecular function
Evidence codes: IEA electronic annotation

Genes annotated directly (1):
- ACTN2 (actinin alpha 2): enables, IEA
